Set: WP_GPCRS_CLASS_B_SECRETIN_LIKE
Species: Homo sapiens
Database: MSigDB 2026.2.Hs, WikiPathways
Description: GPCRs class B secretin like
Exact source: WP334

Members (24):
CALCRL, VIPR2, SCTR, LINC02210-CRHR1, PTH1R, ADGRE5, GIPR, VIPR1, GHRHR, GLP1R, ADGRE2, ADGRG2, ADGRE1, GCGR, PTH2R, GLP2R, ADGRL2, ADGRL1, ADCYAP1R1, CRHR2, ADGRL4, CALCR, ADGRL3, CRHR1
